Organism: Mus musculus
Source: Enrichr library MGI Mammalian Phenotype Level 4 2024
Set type: genes associated with a phenotype
Resource: http://www.informatics.jax.org/

Genes (34):
- Afmid (arylformamidase)
- Agpat2 (1-acylglycerol-3-phosphate O-acyltransferase 2)
- Agt (angiotensinogen)
- Akr1b1 (aldo-keto reductase family 1 member B)
- Aqp2 (aquaporin 2)
- Aqp3 (aquaporin 3)
- Atp6v0a4 (ATPase, H+ transporting, lysosomal V0 subunit A4)
- Avpr2 (arginine vasopressin receptor 2)
- Cd63 (CD63 antigen)
- Cdk4 (cyclin dependent kinase 4)
- Cldn17 (claudin 17)
- Cln3 (CLN3 lysosomal/endosomal transmembrane protein, battenin)
- Crh (corticotropin releasing hormone)
- Fgf10 (fibroblast growth factor 10)
- Glis2 (GLIS family zinc finger 2)
- Grn (granulin)
- Hprt1 (hypoxanthine phosphoribosyltransferase 1)
- INS
- Irs2 (insulin receptor substrate 2)
- Kcnj1 (potassium inwardly-rectifying channel, subfamily J, member 1)
- Lclat1 (lysocardiolipin acyltransferase 1)
- Lepr (leptin receptor)
- Manf (mesencephalic astrocyte-derived neurotrophic factor)
- Psap (prosaposin)
- Nedd4l (neural precursor cell expressed, developmentally down-regulated gene 4-like)
- Npr3 (natriuretic peptide receptor 3)
- Pdss2 (prenyl (solanesyl) diphosphate synthase, subunit 2)
- REN
- Scarb2 (scavenger receptor class B, member 2)
- Sirt1 (sirtuin 1)
- Slc12a1 (solute carrier family 12, member 1)
- Slc2a9 (solute carrier family 2 (facilitated glucose transporter), member 9)
- Trpv5 (transient receptor potential cation channel, subfamily V, member 5)
- Uox (urate oxidase)

Gene list: Polydipsia MP:0001426
